Organism: Rattus norvegicus
Source: Rat Genome Database disease ontology annotations
Evidence codes: ISO sequence orthology

Genes annotated directly (90):
- Alk (ALK receptor tyrosine kinase): ISO from ClinVar PMID:24033266
- Arhgap44 (Rho GTPase activating protein 44): ISO PMID:28527113
- Arid1a (AT-rich interaction domain 1A): ISO from ClinVar | exacerbates, ISO PMID:32823232
- Arpc5 (actin related protein 2/3 complex, subunit 5): ISO PMID:22089643
- Atm (ATM serine/threonine kinase): susceptibility, ISO PMID:28642860
- Atrx (ATRX, chromatin remodeler): severity, ISO PMID:31374064
- Birc5 (baculoviral IAP repeat-containing 5): disease progression, ISO PMID:31964418
- Birc6 (baculoviral IAP repeat-containing 6): ISO from ClinVar | disease progression, ISO PMID:31964418
- Braf (B-Raf proto-oncogene, serine/threonine kinase): ISO from ClinVar; ISO from ClinVar PMID:12068308
- Bsg (basigin): ISO PMID:9154157
- Cblb (Cbl proto-oncogene B): ISO from ClinVar | disease progression, ISO PMID:29384143
- Ccnd1 (cyclin D1): disease progression, ISO PMID:27498289
- Ccnd2 (cyclin D2): ISO PMID:30308939
- Cdk4 (cyclin-dependent kinase 4): ISO PMID:9751261
- Cdkn2a (cyclin-dependent kinase inhibitor 2A): ISO from ClinVar PMID:10498896
- Chd4 (chromodomain helicase DNA binding protein 4): ISO PMID:28486105
- Chrna5 (cholinergic receptor nicotinic alpha 5 subunit): ISO PMID:20124469 | susceptibility, ISO PMID:23314339
- Chrnb4 (cholinergic receptor nicotinic beta 4 subunit): ISO PMID:20124469; ISO PMID:22945651 | susceptibility, ISO PMID:23397474
- Cln3 (CLN3 lysosomal/endosomal transmembrane protein, battenin): ISO from ClinVar PMID:28492532
- Clptm1l (CLPTM1-like): ISO PMID:24366883 | susceptibility, ISO PMID:23908149; ISO PMID:24386361
- Col5a2 (collagen type V alpha 2 chain): ISO from ClinVar PMID:17576681
- Csf1r (colony stimulating factor 1 receptor): ISO PMID:23702648
- Ctnnb1 (catenin beta 1): ISO from ClinVar | disease progression, ISO PMID:27498289
- Cycs (cytochrome c, somatic): treatment, ISO PMID:25578497
- Cyp1b1 (cytochrome P450, family 1, subfamily b, polypeptide 1): susceptibility, ISO PMID:10739169
- Ddr2 (discoidin domain receptor tyrosine kinase 2): ISO from ClinVar; ISO from ClinVar PMID:22328973; ISO PMID:22807955 | severity, ISO PMID:24885564
- Dusp6 (dual specificity phosphatase 6): susceptibility, ISO PMID:29578153
- E2f1 (E2F transcription factor 1): treatment, ISO PMID:28927142
- E2f3 (E2F transcription factor 3): ISO PMID:16938365
- Ehf (ets homologous factor): disease progression, ISO PMID:41320721
- Emx2 (empty spiracles homeobox 2): exacerbates, ISO PMID:26132438
- Ercc6 (ERCC excision repair 6, chromatin remodeling factor): ISO PMID:31615563
- Ercc6l (ERCC excision repair 6 like, spindle assembly checkpoint helicase): ISO PMID:35150321
- Fap (fibroblast activation protein, alpha): ISO from ClinVar | disease progression, ISO PMID:26252379
- Fbn1 (fibrillin 1): ISO from ClinVar PMID:16199547
- Fbxw7 (F-box and WD repeat domain containing 7): ISO from ClinVar PMID:25741868; ISO from ClinVar PMID:28492532
- Fgf9 (fibroblast growth factor 9): ISO PMID:28440022
- Fgfr3 (fibroblast growth factor receptor 3): ISO from ClinVar PMID:10360402
- Fgfr4 (fibroblast growth factor receptor 4): disease progression, ISO PMID:29402970
- Frzb (frizzled-related protein): ISO PMID:27623992
- Fubp1 (far upstream element binding protein 1): ISO PMID:32481602
- Gpx1 (glutathione peroxidase 1): ISO PMID:18298806 | susceptibility, ISO PMID:16797832
- Hras (HRas proto-oncogene, GTPase): ISO from ClinVar PMID:16329078
- Idh1 (isocitrate dehydrogenase (NADP(+)) 1): ISO PMID:24046070
- Idh2 (isocitrate dehydrogenase (NADP(+)) 2): ISO PMID:30128035 | severity, ISO PMID:29465809 | susceptibility, ISO PMID:27649069
- Jmjd6 (jumonji domain containing 6, arginine demethylase and lysine hydroxylase): disease progression, ISO PMID:41320721
- Kdm1a (lysine demethylase 1A): ISO from ClinVar PMID:25741868
- Kit (KIT proto-oncogene receptor tyrosine kinase): ISO from ClinVar PMID:15790786
- Kmt2d (lysine methyltransferase 2D): ISO from ClinVar; ISO PMID:24323028 | disease progression, ISO PMID:28177435; ISO PMID:30885352
- Lamc2 (laminin subunit gamma 2): disease progression, ISO PMID:23124251
- Ltbp4 (latent transforming growth factor beta binding protein 4): ISO from ClinVar PMID:28492532
- Map2k1 (mitogen activated protein kinase kinase 1): ISO from ClinVar PMID:25741868
- Map2k7 (mitogen activated protein kinase kinase 7): ISO PMID:31089135
- Met (MET proto-oncogene, receptor tyrosine kinase): ISO from ClinVar PMID:24728327
- Mir154 (microRNA 154): ISO PMID:25386559
- Mir193a (microRNA 193a): exacerbates, ISO PMID:22282464
- Mir20a (microRNA 20a): ISO PMID:26560875
- Mir210 (microRNA 210): ISO PMID:27777637
- Mir31 (microRNA 31): ISO PMID:21658006 | severity, ISO PMID:21890451
- Mir497 (microRNA 497): ISO PMID:31115562
- Mir9-3 (microRNA 9-3): exacerbates, ISO PMID:22282464
- Nf1 (neurofibromin 1): ISO from ClinVar PMID:10712197
- Nfkb1 (nuclear factor kappa B subunit 1): ISO from ClinVar PMID:25741868
- Pdgfra (platelet derived growth factor receptor alpha): ISO from ClinVar PMID:24033266
- Pik3ca (phosphatidylinositol-4,5-bisphosphate 3-kinase, catalytic subunit alpha): ISO from ClinVar PMID:25741868
- Pole (DNA polymerase epsilon, catalytic subunit): ISO from ClinVar | ameliorates, ISO PMID:29650000
- Prex2 (phosphatidylinositol-3,4,5-trisphosphate-dependent Rac exchange factor 2): ISO PMID:32537022
- Ptch1 (patched 1): disease progression, ISO PMID:21889114
- Pten (phosphatase and tensin homolog): ISO from ClinVar PMID:17526801
- Ptger2 (prostaglandin E receptor 2): disease progression, ISO PMID:19212685
- Ptk2 (protein tyrosine kinase 2): ISO from ClinVar | severity, ISO PMID:23906871
- Ptpn11 (protein tyrosine phosphatase, non-receptor type 11): ISO from ClinVar PMID:11704759
- Ptpn13 (protein tyrosine phosphatase, non-receptor type 13): ISO PMID:22245727 | severity, ISO PMID:23906871 | susceptibility, ISO PMID:19672627
- Ptprj (protein tyrosine phosphatase, receptor type, J): susceptibility, ISO PMID:19672627
- Rad52 (RAD52 DNA repair protein): ameliorates, ISO PMID:28415565 | susceptibility, ISO PMID:22585858
- Sftpb (surfactant protein B): susceptibility, ISO PMID:12107845; ISO PMID:16570259
- Slc7a5 (solute carrier family 7 member 5): ISO PMID:19068093
- Sox30 (SRY-box transcription factor 30): disease progression, ISO PMID:26330328
- Src (SRC proto-oncogene, non-receptor tyrosine kinase): severity, ISO PMID:12826049
- Srsf1 (serine and arginine rich splicing factor 1): ISO PMID:23071587
- Srsf2 (serine and arginine rich splicing factor 2): ISO PMID:23071587
- Stk11 (serine/threonine kinase 11): ISO from ClinVar PMID:15800014; ISO from ClinVar PMID:25741868
- Sult1a1 (sulfotransferase family 1A member 1): ISO PMID:14688021
- Tert (telomerase reverse transcriptase): susceptibility, ISO PMID:23908149; ISO PMID:31935503
- Tgfbr1 (transforming growth factor, beta receptor 1): ISO from ClinVar PMID:16199547
- Tp53 (tumor protein p53): ISO from ClinVar PMID:10064694; ISO from ClinVar PMID:10229196; ISO from ClinVar PMID:11793474; 4 more
- Tp73 (tumor protein p73): ISO PMID:30420492 | treatment, ISO PMID:27246533
- Wwox (WW domain-containing oxidoreductase): ISO from ClinVar PMID:16199547
- Xpc (XPC complex subunit, DNA damage recognition and repair factor): susceptibility, ISO PMID:15533908
- Zpbp2 (zona pellucida binding protein 2): disease progression, ISO PMID:33083119

Genes annotated directly: ISO from ClinVar (1664):
Med27, Itch, Adgrg2, Tle4, Ankmy2, Lrp1b, Itgax, Flna, Ranbp2, Stag1, Col7a1, Fry, Mapda, Plcxd1, Akna, Mapre1, Atp6v1a, Pip4k2a, Mettl25, Tns4, Nfib, Aven, Kcnmb3, Marchf5, Hecw2,
Nova1, Iars2, Retreg1, Hspa13, Astn2, Fas, Hnrnpl, Plk1, Tbc1d10a, Usp15, Npr2, Anapc5, Uvssa, Klk5, Clcn4, Pdgfrb, Optn, Ash2l, Larp4b, Mtmr11, Zdhhc21, Cdh12, Capn7, Dip2a, Dhx57,
Hp1bp3, Tnfaip2, Utp20, Map4, Crygn, Ift74, Slc6a3, Sdk1, Arhgap17, Ska3, Pros1, Rabggtb, Psmg2, Spata17, Gpr162, Nbr1, Rrp7a, Fyttd1, Rxylt1, Dazap1, Meltf, Fasn, Cbll1, Mrpl14, Rpl7,
Maged1, Hspg2, Tent4a, Morc1, Rttn, Mettl6, Tmem161b, A1cf, Atg9b, Slc15a4, Epha2, Focad, Ppp2r2a, Cul2, Fras1, Cers3, Csmd1, Llgl1, Ube3d, Ptpn7, Ablim1, Fbn2, Nedd1, Vps39, Snx25,
Vps13b, Adamtsl1, Afp, Rnf213, Slit3, Ascc3, Cnksr2, Pip4p1, Pign, Trim37, Smchd1, Anks6, Shtn1, Dmxl2, Prpf31, Fip1l1, Polr3b, Nae1, Cip2a, Zfp148, Mycbp2, Nuak2, Heatr5b, Anapc1, Ncstn,
Rictor, Thsd7b, Xrcc5, Dlgap1, Dip2b, Ms4a7, Sel1l3, Dtx2, Fat1, Fus, Pnpla3, Map7, Mlxipl, Kctd8, Ephx1, Dbnl, Msl3, Riok2, Msl1, Pds5b, Lin7b, Madd, Rock2, Rab13, Tmcc2,
Ybx3, Nrdc, Tbc1d8b, Zbp1, Tet1, Plpp2, Cdk1, Prag1, Boc, Tsen34, Mrps18b, Abcc10, Sema5b, Nploc4, Prkcsh, Uba1, Osbpl3, Ppp4r2, Taok3, Hspa4l, Hsd17b11, Abca5, Rarg, Tbc1d15, Mpp7,
Gbp3, Lmbrd2, Dcaf13, R3hdm1, Ambp, Aff4, Gca, Acat2, Tmem266, Cd109, Mrps5, Pfkfb4, Spock3, Or9q1, Aldh3b3, Slc33a1, Ptpn2, C8h3orf18, Zfp622, Zfp831, Prune2, Atp2a2, Nmrk1, Nsg2, Cds2,
Zw10, Ap1g1, Mterf4, Foxp1, Mre11, Brat1, Dpp7, Socs7, Sema3f, Nagk, Dimt1, Fsip1, Sh2b3, Lsm14b, Kiaa0319, Polr3g, Kif20b, Kctd13, Ehmt2, Ciapin1, Fat3, Ttll5, LOC103691076, Eif4g2, Trnau1ap,
Parp9, Tacr1, Efr3a, Alg9, Gnai2, Prtg, Myo1b, Cux1, Hpx, Lrp2, Klhl1, Myo9b, Prkd2, Ist1, Ifnar1, Dcun1d4, Rps6ka1, Rabep2, Dcc, Opa1, Dusp16, Cenpe, Aida, Myrf, Thsd7a,
Tmem67, Pde8b, Atp13a2, Olfml2a, Dnase1, Stt3a, Nisch, Pparg, Vps35l, Amot, Aup1, Pou2f1, Brms1, Kif4a, Pnn, Bspry, Vcam1, Lrrk2, Cpxm2, Rlf, Sele, Casd1, Scarb2, Serpinf2, Eif2ak1,
Scn2a, Necap1, Cnnm1, Saxo6, Glrx3, Ext1, Stim1, Mllt10, Wdr91, Rrbp1, Osmr, Itsn1, Rpn2, Vps28, Galnt13, Chd1, Hspa9, Thoc5, Mak16, Nr4a2, Wdr54, Ank2, Srsf6, Rnf13, Myl6,
Mbd5, Hyal4, Ginm1, Sugp2, Zfp821, Slc44a5, Snd1, Glipr1l2, Sacs, Entpd6, Stk24, Ubr4, Eefsec, Pnkp, Ptprz1, Abca2, Cox10, Arhgef26, Fn1, Ctsl, Vps8, Jmjd1c, Srsf4, Ash1l, Cpap,
Mettl23, Pik3ap1, Cand1, Wdpcp, Itpkc, Zfp462, Slc25a38, Thap3, Mtarc1, Nme7, Med17, Dbf4b, Slc4a2, Eif4e2, Mthfd2, Abcb8, Strap, Ptpn6, Erbb2, Amn1, Lrrc25, Kdm4c, Tnik, Dip2c, Mmadhc,
Chek1, Cerk, Tacc2, Zfp846, Pclo, Rps6ka5, C2cd3, Smarca5, Cdh26, Cntn1, Apol2, Nnt, Med12, Chrnb2, Rab10, Usp37, Enoph1, Erg28, Mtr, Psd3, Epb41l2, Cep135, Fmnl2, Tmem132a, Plekha5,
Tnn, Mbtps1, Pex1, Wdfy3, Sdr16c5, Pip5k1a, Ergic3, Pold3, Zim1, Cep192, Fmnl3, Wac, Tc2n, Wdr19, Arglu1, Usp49, Tmtc2, Zfp18, Acacb, Sidt1, Sfi1, Sgf29, Dsg2, Hspa8, Mcm6,
Siglec1, Pif1, Crybg3, Il1rl1, Kat8, Pabpc1, Tatdn1, Slc45a4, Bmpr2, Nrbp1, Zwint, Slc25a10, Map3k4, Eya4, Pkp2, Mogs, Fcer1a, Txndc16, Actr3, Pde1c, Anks1a, Gtf2a1, Dsg3, Mdh1b, Klhl2,
Akap9, Lrp1, Sbf1, Arhgap15, Acaca, Exoc2, Aasdh, Rapgef2, Pgm1, Spaca1, Fam114a1, Upf3a, Rchy1, Atp11b, Ms4a6a, Tmem9, Gde1, Itfg1, Trhde, Pof1b, Cdk6, Trpm2, Med13l, Slc5a12, Adamts13,
Pfas, Tra2b, Stk26, Prpf19, Cenph, Ccdc191, Add3, Epb41l3, Ttk, Cpeb4, Tsc2, Kcnh1, Huwe1, Gmip, Clvs2, Gdap2, Ralgapb, Zfat, Trip12, Nsfl1c, Sp100, Arpc2, Cog2, Htra2, Diaph2,
Utrn, Uba2, Ros1, Lrch4, C18h18orf54, Slc41a2, Prpf18, Map3k1, Smg7, Fbxo40, Sertad4, Dgkq, Nt5m, Pus1, Pafah1b1, Lrrc36, Rab2b, Tut4, Mtss1, Serpinb13, Dram2, Ablim2, Notch1, Imp4, Atg12,
Rbm19, Lama3, Cc2d1a, Rilpl1, Cwc27, Rnf138, Lmf2, Rab4a, Grm3, Rbm5, Ubr2, Scrib, Pgbd1, Aldh16a1, Msn, Ncoa3, Il17re, Rnf8, Nucleolin, Zranb3, Olfm3, Mob1b, Eif2ak4, Plxna3, Nop58,
Oprm1, Plekhg1, Chid1, Clstn3, Usp16, Pou6f2, Pik3r2, Slc35f3, Tbrg4, Ccny, Topbp1, Samhd1, Tenm4, Elf1, Gtf3c3, Clec16a, Zeb2, Agl, Cep120, Rhobtb2, Rcor3, Ccdc39, Atp13a5, Rin3, Abt1,
Ints10, Rgl1, Stil, Ythdc2, Cdh11, Eml2, Poglut2, Sirpa, Usp34, Nox4, Chpt1, Pld2, Zfp296, Arl5b, Aptr, Shroom2, Atxn10, Ferry3, Ankrd12, Zp3, Dok1, Slc12a9, Arhgap12, Zfyve16, Cntnap4,
Sema5a, Rnf130, Krt19, Brwd3, Triobp, Cacybp, Exoc6, Atp5f1a, Kansl1, Senp1, Maip1, Urb2, Alms1, Rab2a, Rab3gap1, Sppl3, Dhtkd1, Ptprc, Exo1, Atp1b1, Arfgef2, Tp53bp2, Tle1, Megf10, Emc1,
Kiaa0319l, Ark2n, Lrig3, Tfr2, Cdc27, Inpp5j, Cdh4, Mettl4, Nsun6, Pfkp, Ssh3, Vps16, Rpia, Zfp771, Col27a1, Endov, Wrn, Ptpn3, Osbpl7, Sipa1l2, Csmd3, Col12a1, Dpysl3, Vsig10, Muc16,
Bbs4, Clvs1, Man1a2, Actn4, Zbtb21, Arvcf, Cog6, Pik3r1, Amph, Cstpp1, Dnajc19, Prom1, Myh9, Rheb, Cr2, C3, Irx2, Rbl1, Itgam, Tle3, Arhgap36, Alpk3, Nsd1, Rbfox2, Ptpra,
Cisd1, Nubp2, Slc35f1, Sez6l2, Nqo2, Casp8, Cox4i1, Cdk12, Uggt1, Trappc8, Tnrc18, Cramp1, Col1a2, Kif22, Csnk1g1, Tex10, Xdh, Prmt7, Pnpla6, Ranbp17, Arf5, Ankrd22, Ddias, Slc8a1, Cd46,
Fstl5, Amd1, Asap3, Pkhd1l1, Npas2, Topors, Ftsj3, Ptpre, Srek1, Poldip2, Zfp277, Ric1, Gramd1a, Tlk2, Smg5, Syt11, Rrm1, Stat4, Tlk1, Tgfbi, Golgb1, Spag1, Catsper2, Nadk, Lrrc45,
Fnip1, Camk1g, Trim56, Inka2, Mrpl45, Ccdc15, Orc4, Csnk2b, Prkcb, Itgbl1, Gpc2, Mutyh, Smg9, Mkrn2, Ca11, Malt1, Gtpbp10, Fam151b, Fam149a, Hacl2, Cnot3, Fam91a1, Fank1, Vac14, Cluh,
Tpmt, Wdr25, Mon2, Ncam2, Prkd3, Pot1, Nuggc, Pcgf6, Nav3, Mcm4, Tnrc6c, Gdpd3, Psmb4, Fam221a, Spock1, Psmc4, Pglyrp3, Itpr3, Cmbl, Adamts20, Nup210, Gbp2, Unc13c, Gnb2, Zfp827,
Prpf4, Crabp2, Smc3, Gan, Ublcp1, Cdc40, Lmo7, Ppfibp1, Apoh, Exph5, Itga7, Heatr5a, Psenen, Lgals9, Atp2c1, Capn2, Wdr70, Dele1, Mga, Ehbp1, Bfsp1, Plekhg7, Abcc5, Iqck, Als2,
Wwc3, Plaa, Trim33, Zwilch, Tomm40l, Gnl3l, Cul1, Tbx4, Mark4, Dync1i2, Memo1, Kifc2, Atp6v1b2, Irs1, Nlrp4, Agps, Wdfy1, Duox2, Rab40c, Uxs1, Sp4, Hdgf, Stk36, Unc93b1, Atp5f1b,
Lat, Rpgr, Asap2, Enox2, Adcy9, Kras, Rasgef1a, Cimap1d, Gpd2, Plk3, P2rx7, Polr3e, Fgfr2, Chchd5, Slitrk3, Tcerg1, Fbln1, Usp30, Kntc1, Tfap2a, Psmd1, Daw1, Eny2, Pdgfc, Zdhhc23,
Rhbdd1, Ppp2r3b, Tec, Pld1, Gnptab, Trrap, Hs3st4, Ltv1, Epc2, Senp2, Bdp1, Atg7, Lepr, Gdap1, Hmgcll1, Tm2d2, Dixdc1, Tmprss3, Slc44a3, Prep, Pip5k1b, Pcdh10, Pex5l, Morc3, Dock7,
Tmco1, Bbs5, Pitpnm1, Tctn2, Iqgap3, Plcb3, Antxr1, Foxp4, Pld3, Suz12, Vezf1, Bicral, Rabgap1l, Phf2, Cnr1, Il7r, Mtmr10, Psma4, Cfh, Pls1, Asap1, Haus1, Pbxip1, Eif3l, Sqstm1,
Nudcd1, Rb1, Commd10, Farsb, Tmf1, Epha1, Plxnb3, Gnb1, Itgav, Pip4p2, Hsdl2, Mpdz, Llgl2, Vps13c, Hsp90b1, Scmh1, Daglb, Pitpnb, Dnaaf9, Dnajc11, Golga5, Msrb2, Chd9, Cxxc1, Adamtsl3,
Brdt, Ints8, Dgkd, C2h5orf22, Naa15, Phactr2, Tnc, B3gat3, Fancl, Agap1, Kgd4, Grip1, Sbsn, Nfix, Ss18, Clcn3, Cyp2d4, Abhd16a, Vps13d, Pkm, Cpsf3, Cep162, Esrrb, Zc3h8, Nrp2,
Supt16h, Mtrr, Tbc1d17, Ecpas, Rpap1, Xirp2, Cytip, Noc4l, Npy5r, Cpz, Akap8l, Ythdf2, Rnf6, Smarcb1, Kdm5c, Jag1, Akap13, Atp2b1, Pgap1, Rras2, Aqr, Ccdc97, Cpne3, Nup205, Zc3h6,
Ltk, Acss1, Phf21a, Asphd2, Glb1l2, Mmp16, Ephb3, Mettl22, Cped1, Fn3k, Bag6, Elp2, Plppr4, Chmp7, Hgs, Otof, Acp5, Ddx41, Baz2a, Rab5c, Scel, Vps18, Tmem184a, Zgrf1, Herc2,
Pum2, Ankrd26, Dsp, Ech1, Nme6, Polr1a, Astn1, Ccdc81, Mical3, Gse1, Bclaf1, Plxnb2, Qsox1, Arhgap27, Nup107, Nexmif, Pdpk1, Ezh2, Ncor2, Inpp4b, Mybpc1, Smc5, Fibcd1, Sntg1, Riok1,
Ccz1, Sntb1, Kash5, Ptk7, Pik3c3, Themis, Col3a1, Timmdc1, Igdcc4, Pfkl, Akap1, Nbas, Lrriq1, Dmxl1, Kmt2c, Cdc42bpg, Emcn, Pask, Syne3, Sec31b, Piga, Kif21a, Spatc1l, Rbm39, Slc16a13,
Cdca8, Bltp2, Gtf2h1, Capza2, Timeless, Slc37a2, Frk, Nup155, Tcp1, Ubap2, Mast3, Plekhh3, Nalcn, Map3k9, Xylt1, Zfp236, Babam2, Alpk1, Tanc2, Ncoa2, Uhrf1, Spaca7, Stat1, Fyco1, Pmm1,
Adgrl3, Abca1, Galntl6, Hdlbp, Tln2, Hs2st1, Col22a1, Ppp3ca, P3h1, Phc3, Tmbim6, Ddx3x, Izumo4, Herc4, Gtf2f1, Mgat4b, Ankk1, Sv2b, Kctd3, Srf, Dync1h1, Wdr72, Hrh2, Pla2g4d, Id1,
Ttc14, Bod1l1, Prim2, Gli1, Patj, Pstk, Rnmt, Kank1, Actr2, Tbc1d23, Osbpl5, Arhgap25, Kidins220, Smco4, Furin, Med13, Asic2, Recql4, Psmd2, Dsel, Mboat2, Acvr2a, Rpap3, Kcnk10, Ciao1,
Atg4a, Atr, Ap2m1, Serinc5, Stk3, Ppp4r3b, Marco, Oat, Nup188, Sytl2, Secisbp2, Eef1akmt1, Nsmce2, Cntnap2, Wdr35, Ibtk, Atp7a, Parp4, Myo15a, Rps6kc1, Cad, Ddx21, Adamts10, Aacs, Cdk14,
Mrs2, Aldh3b1, Ap3b1, Mbd1, Ipo5, Gid4, Acsm5, Itprid1, Zzef1, Mindy3, Ddx6, Sema4f, Nedd4l, Aldh2, Hectd1, Ido1, Ap5z1, Lcmt1, Yars1, Csgalnact2, Tmem63a, Sestd1, Susd6, Ndufb5, Map3k20,
Kif3a, Tbc1d2b, Ror1, Oca2, Dnaja2, Plekha7, Maml2, Ect2l, Ank1, Esrrg, Fuz, Gcn1, Sipa1, Tgm1, Sart1, Afap1, Bltp1, Fh, Mks1, Ube3c, L3mbtl3, Atp7b, Mthfd1l, Ddx18, Ryr1,
Bmp1, Usp36, Ep400, Xist, Stat3, Oprk1, B3glct, Wdr43, Armc8, Ank3, Dars1, Map3k15, Tmem237, Phb2, Anln, Cyp4f18, Ryr2, Eml3, Tafazzin, Itm2b, Arid4b, Lrrc40, Sipa1l1, Gbp5, Shcbp1,
Glg1, Runx1t1, Tubgcp3, Nuf2, Ctdsp2, Ttc17, Prpf40a, Cep250, Srbd1, Zfp937, Hcn1, Cth, Csnk1d, Spopl, Dock4, Slc5a6, Ptdss1, Akap6, Pi4ka, Lrrcc1, Vma12, Phrf1, Top1, Rab3d, Pla2r1,
Kat6a, M6pr, Fam120b, Fam98c, Nckap1, Iqce, Rhpn1, Slc15a2, Fam110c, Fnta, Olfml2b, Cdh8, Hlx, Igf2bp1, Nlrc5, Tmem18, Mme, Dmgdh, Notch2, Neu4, Eola1, Cul9, Plod1, B3gat1, Sack1c,
Ak8, Pip4k2b, Hspa5, Acad10, Scn4a, Pard3, Ltbp1, Dmtf1, Dync2h1, Rabl3, Otulin, Mpzl1, Zup1, Slc20a2, Cwc25, Snx7, Qpct, Ifih1, Bin1, Zkscan2, Herpud2, Ppfibp2, Ep300, Lair1, Meis1,
Daxx, Pnpt1, Ppme1, Prdx2, Ints1, Rbm47, Cep95, Med23, Prim1, Dhx36, Fzr1, Tcf25, Stard3nl, Cdh18, Wnk1, Meis3, Stab2, Arfgef1, Virma, Myh7b, Ahcyl2, Sf3b4, Pde4dip, Kif1b, Cxcl16,
Lama5, Sorbs1, Ints6, Kdm4b, Ufl1, Heatr1, Zfand4, Tbp, Plod2, Hook2, Osbpl6, Adcy3, Ice1, Kif26b, Insr, C20h6orf136, Sec24c, Slc43a1, Tnni2, Arhgef1, Babam1, Ct47, Ttc13, Traf7, Ttc7a,
Sel1l2, Abca7, Ldhd, Nr2c1, Fgfr1, Ccser1, Ccdc82, Haghl, Bmal2, Sae1, Eps15l1, Commd7, Cntn4, Stard7, Calm3, Fcrl5, Emc7, Psen1, Abat, Prkdc, Six6os1, Rara, Lama2, Prkcd, Notch3,
Cdc42bpa, Gpi, Vars2, Fam8a1, Nudcd3, Pspc1, Msln, Lamp2, Tnfrsf10b, Cntrl, Cct3, Taok2, Lrif1, Gphn, Mrpl13, Bche, Chd2, Drosha, Krt222, Xpo1, Golga3, Kcnab1, Kif18a, Sec14l1, Brip1,
Kcnma1, Tarbp1, Mctp1, Abcb11, Adam9, Nt5c3a, Cmya5, Rasa3, Smpd4, Vangl1, Dad1, Sema4d, Dcaf8, Lrrc59, Cdc42bpb, Gabrr1, Copa, Urod, Slc4a7, Gpc6, Cngb1, Sptbn1, Dhrs4, Bag4, Pdzd2,
Nup133, Fndc3b, Drc9, Rai14, Atic, Psmc6, Tnip1, Cog5, Hook1, Abcc2, Crem, Tnpo1, Cacna1b, Plxdc2, Ccdc91, Cntln, Agfg1, Myo5b, Krt20, Hgf, Fbxo28, Wscd2, Rad18, Clcn2, Iqcn,
Pag1, Obsl1, Plch2, Copg1, Banp, Jpt2, Nipsnap2, Cep164, Tbx18, Slc2a9, Nacc2, Cacna1c, Rims2, Ehmt1, Nlgn3, Rig1, Ino80, Gpn3, Mta3, Aldh3b2, Swt1, Grhl1, Gtf3c1, Cnksr1, Atmin,
F12, Trmt5, Dhx15, Ipo9, Slc9a2, Ankrd50, C10h17orf58, Riok3, Trim27, Ankrd16, Rbbp6, Pdia5, Marchf6, Phospho1, Cpsf7, Sulf1, Egflam, Mtss2, Dph6, Zfp248, Cep43, Actr10, Klk8, Mal, Snx5,
Srgap1, Atp10a, Parp1, Znhit1, Traf2, Hoxd9, Lrba, Fat4, Slco1b2, Cnot10, Il36g, Ccna2, Setd2, Cep89, Tmem175, Ppp4r1, Xpnpep3, Arhgef10l, Adgrv1, Ruvbl2, Telo2, Senp7, Alkbh4, Ush2a, Arid1b,
C2cd5, Limch1, Afdn, St6galnac2, Ttn, Gpc3, Tubgcp5, Prrc2c, Prrg3, Satb1, Crebbp, Megf6, Dscam, Trak2, Dnah9, Lpin3, Dach2, Nrk, Fau, Vav2, Fkbp15, Acp6, Adam17, Scp2, Arl15,
Qser1, Lrrc39, Cers5, Cep41, Prpsap2, Ptprr, Cdhr3, Vav3, Dab2, Eci2, Kdm6a, Srpk1, Map3k13, Hectd4, Usp33, Spsb4, Chordc1, Prkacb, Sdc4, Ttll9, Smarcc1, Mtch1, Steap2, Ppfia3, Pde10a,
Fam120a, Ccdc93, Fbxw11, Slc38a9, Tmem131, Atad2, Khsrp, Eif3k, Six3, Tmlhe, Adgrb3, Hycc1, Zfp711, Zfp746, Folh1, Adgrb2, Xab2, Rin1, Coro2a, Kat6b, Col4a5, Gorasp2, Usp13, St6galnac3, Hacd4,
Gxylt2, Tecr, Esyt2, Plod3, Trim24, Apol9a, Nlrp2, Fbxo8, Arsa, Gabrg1, Ctsz, Ndrg1, Baiap2l1, Lemd3, Abi3bp, Dot1l, Col5a1, Atad2b, Pikfyve, Itga2, Adrm1, Xrn2, Pan3, Col6a5, Pcid2,
Dcun1d5, Ckap5, Grb10, Plxna4, Slit2, Zmym6, Tmem38b, Grm4, Steep1, Shank1, Cyp11a1, Frmd6, Gak, Hdac2, Zfp438, Nup98, Pdcd4, Cdip1, Scfd1, Slc39a4, Sec23ip, Fer, Ptprm, Chchd6, Prss36,
Foxk1, Abca3, Itprid2, Renbp, Ano8, Kars1, Spef2, Niban2, L3mbtl4, Micu2, Igsf21, Grm8, Gemin2, Ift56, Myom3, Adamts12, Cct4, Nfkbiz, Dlg1, Cit, Ccdc158, Tmem39b, Carm1, Arhgef11, Decr1,
Hps5, Wdr27, Tmem216, Umod, Brd8, Fam107b, Pphln1, Spag9, Ahctf1, Shroom1, F8, Ddi2, Chuk, Htt

Shown not to apply (1):
- Clptm1l : no association, ISO PMID:24861918

Disease: lung squamous cell carcinoma
A non-small cell lung carcinoma that has material basis in the squamous cell.
Identifier: DOID:3907
Synonyms: epidermoid carcinoma of lung; epidermoid cell carcinoma of the lung; LUSC; SCC - Squamous cell carcinoma of lung; Squamous cell carcinoma of lung; squamous cell carcinoma of the lung
Parent terms: is a squamous cell carcinoma; is a lung non-small cell carcinoma
